ChIP_GCN5_20946988
Homo sapiens, Harmonizome dataset ESCAPE Omics Signatures of Genes and Proteins for Stem Cells

Study: PMID:20946988
Set type: PubMedID
Association: gene-PubMedID associations by PubMedID of publication reporting gene signature
Measurement: association by data aggregation

Genes (291):
IER2, DTL, FBXO9, WHAMM, H4C14, ANLN, EEF2, SLC52A3, EIF5, PHACTR1, PCDHGB4, CD68, SF3B1, KLK3, TMCC2, GPX2, SPHK2, SLC25A15, SMIM8, GFM2, FMC1, TMEM198, H4C2, SPMIP8, MPDU1,
ATP5F1A, TSPAN1, GPHA2, NOSIP, HSD11B2, ANO6, LSM4, STAC2, CTF1, FYRD1, CSNK1D, C1QTNF12, LEPROTL1, SULT1D1P, RALGDS, USP53, ZDHHC5, C1QL4, ZNF112, NSUN5, NSUN3, INTS7, DDX17, DUSP6, PCNT,
MRPL12, IPMK, GJB6, CEP89, CCT4, ASIC1, LRIG3, MAP4K4, RMDN3, MAP2K5, XRCC5, EIF4A2, TMEM11, MRPL39, DTYMK, DHPS, CEACAM18, CDC25C, RPL26, GPA33, LIAS, ZW10, SHCBP1L, MC5R, PCDHA4,
NREP, NAT10, VWA3A, RPL18, IL11RA, SEPHS2, NOL6, YJU2B, FAAP24, ING5, PCGF3, TNFAIP1, DDX11, VMA22, RHBDD3, CYB5R1, LOC101928761, PCDHA7, SHARPIN, CIT, CLIC4, HDLBP, OTOP3, AMH, PPP1R35,
NOP14, TTI1, MSH6, RPS3, VANGL2, FSD2, LRFN4, SMC6, PCDHA6, GLUL, NDUFA13, TMEM192, DRC9, RPL8, SF3A2, H4C1, TSSK6, CAMLG, KCTD11, NAA11, PTGER1, LY6G6C, PAM16, USP48, CNIH4,
GSE1, SELENOT, ABHD17B, RNF122, H2AC4, SLC5A1, MAB21L2, PRRG2, TMEM230, CARMIL1, PCNA, ELMO1, MPIG6B, ZFYVE16, PAK4, CALR3, DAPK3, PLEKHJ1, WDR77, GRK4, ATP9B, ANGEL2, CORT, H2BP2, UPP1,
CHPF, H3C6, STARD6, INTS10, EEF1G, PEX10, TKFC, GEN1, HOXC12, TESK1, STK11, DARS2, CSNK1A1, RPL3, CYB5R5, IFT20, EWSR1, VDAC1, BCL2L11, DDB1, SMG5, SACK1E, H3C3, TRNAU1AP, RPS9,
OFD1, RELN, ZHX3, SPINK4, GGT5, PTP4A1, NVL, TRAPPC2, RPL29, SLC5A5, ATP5PB, IFI30, CALR, H3C1, H3C8, FGL2, RPL37A, BET1L, CREB3, ZC3HAV1, RAD23A, RIC8A, RPS6, GTF2F2, ZNG1A,
OAZ1, AMT, CCDC28A, ZWILCH, SORBS1, PLAUR, C9orf85, VMAC, NDUFC2, UNK, FBXL19, EIF3G, RPL18A, BCL7C, CIART, RAB3D, PHOSPHO2, H3-3B, PTGES2, EIF4A1, GET4, METTL18, DET1, HACD2, TMEM184C,
FOXN2, PTMA, CSTF2T, LMLN, FAM185A, E2F3, HEATR3, CENPL, TMEM79, ZDHHC13, PCDHA3, RPS7, RALBP1, LIMK2, PRPH, IMP4, RPL35A, SARAF, DYNLT2, SLC39A2, SLC25A10, MRPL37, FIRRM, H1-1, RPL23,
RAP2B, H3C2, USP12, NSA2, CABCOCO1, CISD1, TTC9C, DCAF7, DTX4, RNF151, MAF1, HAUS1, BCKDK, RPL9, EDN1, NACA, WRNIP1, PCDHGA8, NPPC, C19orf44, SNAPC5, SIAH1, CCDC159, FOXB1, GRK6,
CILK1, RPL32, ATE1, FAM53C, RPS17, SYNGR1, NR2C2AP, HCRTR2, KLHL27, SPMAP1, RPS2, CHST5, PLVAP, ARMC9, DNAJC22, TRIM28
